Organism: Homo sapiens
Source: Enrichr library DisGeNET
Set type: genes associated with a disease
Resource: https://www.disgenet.org

Genes (57):
AAT1, ABCC6, ACTA2, ACVR1, ADAMTS2, ALDH18A1, ATP6V0A2, ATP7A, B4GALT7, BGN, CBS, CHST14, COL11A1, COL11A2, COL1A1, COL1A2, COL2A1, COL3A1, COL4A1, COL5A1, COL5A2, COL9A1, COL9A2, COL9A3, EFEMP2,
ELN, FBLN5, FBN1, FBN2, FKBP14, FLCN, FOXE3, HNRNPK, KCNN1, LOX, MED12, MFAP5, MYH11, MYLK, NOTCH1, PKD1, PKD2, PLOD1, PPARG, PRKG1, SKI, SLC2A10, SLC39A13, SMAD2, SMAD3,
SMAD4, TGFB2, TGFB3, TGFBR1, TGFBR2, TNXB, ZNF469

Set: Congenital aneurysm of ascending aorta
